Organism: Mus musculus (genes given as human orthologs)
Source: Harmonizome dataset ENCODE Transcription Factor Binding Site Profiles
Set type: transcription factor binding site profile
Association: gene-transcription factor binding site profile associations by binding of transcription factor near transcription start site of gene in cell line
Measurement: transcription factor DNA-binding by ChIP-seq

Genes (2165):
AACS, AAGAB, AAK1, AAMDC, AAMP, AAR2, AARS1, AARS2, AASDH, AATF, ABAT, ABCA1, ABCA2, ABCA3, ABCA4, ABCA7, ABCB10, ABCB6, ABCB8, ABCB9, ABCC1, ABCC10, ABCC3, ABCC4, ABCC5,
ABCD1, ABCD2, ABCD3, ABCD4, ABCE1, ABCF2, ABCF3, ABCG5, ABCG8, ABHD1, ABHD10, ABHD11, ABHD12, ABHD14A, ABHD14B, ABHD15, ABHD16A, ABHD17A, ABHD17C, ABHD2, ABHD4, ABHD5, ABHD6, ABHD8, ABI1,
ABI2, ABI3, ABL1, ABL2, ABRACL, ABT1, ABTB1, ABTB2, ABTB3, ACAA1, ACAA2, ACAD10, ACAD11, ACAD8, ACADL, ACADM, ACADS, ACADSB, ACADVL, ACAP2, ACAP3, ACAT1, ACAT2, ACBD3, ACBD4,
ACBD5, ACBD6, ACCS, ACD, ACER2, ACER3, ACHE, ACIN1, ACLY, ACO1, ACOT13, ACOT7, ACOT8, ACOX1, ACOX3, ACP1, ACP2, ACP6, ACSBG2, ACSF2, ACSF3, ACSL1, ACSL3, ACSL4, ACSL5,
ACSS1, ACSS2, ACTB, ACTG1, ACTL6B, ACTMAP, ACTN1, ACTN3, ACTN4, ACTR10, ACTR1A, ACTR1B, ACTR2, ACTR3, ACTR3B, ACTR5, ACTR8, ACVR1, ACVR1B, ACVR2A, ACVR2B, ACVRL1, ACY1, ACYP1, ADA,
ADAM10, ADAM11, ADAM15, ADAM17, ADAM1B, ADAM22, ADAM9, ADAMTS1, ADAMTS10, ADAMTS14, ADAMTS4, ADAMTS6, ADAMTSL4, ADAP1, ADAP2, ADARB1, ADAT1, ADAT3, ADCK2, ADCK5, ADCY3, ADCY5, ADCY6, ADCY8, ADCY9,
ADD1, ADGRB1, ADGRB2, ADGRE1, ADGRE5, ADGRG5, ADGRL1, ADH5, ADHFE1, ADI1, ADIPOR1, ADISSP, ADK, ADM, ADNP, ADNP2, ADO, ADORA1, ADORA2A, ADORA2B, ADPGK, ADPRH, ADPRM, ADPRS, ADRA1A,
ADRB1, ADRB2, ADRM1, ADSL, ADSS1, ADSS2, AEBP2, AEN, AFAP1, AFF1, AFF4, AFG3L1P, AFG3L2, AFMID, AFTPH, AGA, AGAP1, AGAP2, AGAP3, AGBL3, AGBL5, AGER, AGFG1, AGFG2, AGGF1,
AGK, AGL, AGO1, AGO2, AGO3, AGO4, AGPAT1, AGPAT2, AGPAT3, AGPAT4, AGPAT5, AGPS, AGTPBP1, AHCTF1, AHCY, AHCYL1, AHCYL2, AHDC1, AHI1, AHNAK, AHR, AHSA1, AHSA2P, AIF1, AIF1L,
AIFM1, AIFM2, AIMP1, AIMP2, AIP, AIPL1, AIRE, AIRIM, AIRN, AJM1, AK2, AK3, AK4, AK8, AKAIN1, AKAP1, AKAP10, AKAP11, AKAP13, AKAP7, AKAP8, AKAP8L, AKAP9, AKIP1, AKIRIN1,
AKIRIN2, AKNA, AKR1A1, AKR1B1, AKR1B10, AKR1E2, AKR7A2, AKT1, AKT1S1, AKT2, AKTIP, ALAD, ALAS1, ALCAM, ALDH16A1, ALDH1A2, ALDH1B1, ALDH1L1, ALDH2, ALDH3A2, ALDH3B1, ALDH4A1, ALDH6A1, ALDH7A1, ALDH9A1,
ALDOA, ALG1, ALG10B, ALG12, ALG14, ALG2, ALG3, ALG5, ALG6, ALG8, ALG9, ALKBH1, ALKBH2, ALKBH3, ALKBH5, ALKBH6, ALMS1, ALOX12, ALOX12P2, ALOX15, ALOX5AP, ALPL, ALS2, ALS2CL, ALX1,
ALX3, ALX4, ALYREF, AMACR, AMBP, AMBRA1, AMD1, AMD1P2, AMDHD2, AMER2, AMER3, AMH, AMMECR1L, AMN1, AMOTL1, AMPD2, AMPD3, AMZ2, ANAPC1, ANAPC10, ANAPC11, ANAPC13, ANAPC15, ANAPC16, ANAPC2,
ANAPC4, ANAPC5, ANGEL1, ANGPT2, ANGPT4, ANGPTL2, ANGPTL6, ANK1, ANKFY1, ANKH, ANKHD1, ANKIB1, ANKLE1, ANKLE2, ANKMY2, ANKRA2, ANKRD10, ANKRD11, ANKRD12, ANKRD13A, ANKRD13B, ANKRD13C, ANKRD13D, ANKRD16, ANKRD17,
ANKRD2, ANKRD24, ANKRD26, ANKRD27, ANKRD28, ANKRD33B, ANKRD35, ANKRD37, ANKRD39, ANKRD40, ANKRD42, ANKRD44, ANKRD49, ANKRD50, ANKRD52, ANKRD63, ANKRD9, ANKS1A, ANKS3, ANKS6, ANKZF1, ANLN, ANO10, ANO6, ANO8,
ANP32B, ANP32E, ANTXR1, ANTXR2, ANXA11, ANXA2, ANXA3, ANXA4, ANXA5, ANXA6, AP1AR, AP1G1, AP1G2, AP1M1, AP1S1, AP1S2, AP1S3, AP2A1, AP2A2, AP2B1, AP2M1, AP2S1, AP3B1, AP3D1, AP3M1,
AP3M2, AP3S1, AP3S2, AP4B1, AP4E1, AP4M1, AP4S1, AP5B1, AP5M1, APAF1, APBA3, APBB1IP, APBB2, APBB3, APC, APEH, APEX1, APH1A, APIP, APLF, APLP1, APLP2, APMAP, APOA1, APOA2,
APOBEC1, APOBEC3B, APOBR, APOC2, APOE, APOLD1, APP, APPBP2, APPL1, APPL2, APRT, APTX, AQP11, AQP3, AQP5, AQP7, AQR, ARAF, ARAP1, ARAP3, ARC, ARCN1, AREL1, ARF1, ARF3,
ARF4, ARF5, ARF6, ARFGAP1, ARFGAP2, ARFGAP3, ARFGEF1, ARFGEF2, ARFIP1, ARFIP2, ARFRP1, ARGLU1, ARHGAP1, ARHGAP10, ARHGAP11A, ARHGAP12, ARHGAP17, ARHGAP18, ARHGAP19, ARHGAP21, ARHGAP23, ARHGAP24, ARHGAP25, ARHGAP26, ARHGAP27,
ARHGAP29, ARHGAP30, ARHGAP31, ARHGAP33, ARHGAP35, ARHGAP39, ARHGAP8, ARHGAP9, ARHGDIA, ARHGDIB, ARHGDIG, ARHGEF1, ARHGEF10, ARHGEF10L, ARHGEF11, ARHGEF12, ARHGEF15, ARHGEF25, ARHGEF39, ARHGEF4, ARHGEF40, ARID1A, ARID1B, ARID2, ARID3A,
ARID4A, ARID4B, ARID5A, ARID5B, ARIH1, ARIH2, ARK2N, ARL11, ARL13B, ARL14EP, ARL15, ARL16, ARL2, ARL3, ARL4A, ARL4C, ARL4D, ARL5A, ARL5B, ARL5C, ARL6, ARL6IP1, ARL6IP4, ARL6IP5, ARL6IP6,
ARL8A, ARL8B, ARMC5, ARMC6, ARMC7, ARMC8, ARMCX3, ARMCX5, ARMH3, ARNT, ARPC1A, ARPC1B, ARPC2, ARPC3, ARPC4, ARPC5, ARPC5L, ARPP19, ARRB1, ARRB2, ARRDC1, ARRDC2, ARRDC3, ARRDC4, ARSA,
ARSB, ARSG, ARSK, ARTN, ARV1, ARVCF, ASAH1, ASAP1, ASAP3, ASB1, ASB10, ASB13, ASB15, ASB3, ASB6, ASB7, ASCC1, ASCC2, ASCC3, ASCL2, ASCL5, ASF1A, ASF1B, ASGR1, ASGR2,
ASIC2, ASL, ASPH, ASPHD1, ASPM, ASPSCR1, ASRGL1, ASS1, ASTE1, ASTL, ASXL2, ATAD1, ATAD2, ATAD2B, ATAD5, ATAT1, ATCAY, ATE1, ATF1, ATF2, ATF3, ATF4, ATF5, ATF6B, ATF7,
ATF7IP, ATF7IP2, ATG10, ATG101, ATG12, ATG13, ATG14, ATG16L1, ATG16L2, ATG2A, ATG2B, ATG3, ATG4A, ATG4B, ATG4C, ATG4D, ATG5, ATG7, ATG9A, ATIC, ATL1, ATL2, ATL3, ATM, ATMIN,
ATN1, ATOH8, ATOX1, ATP10D, ATP11A, ATP11B, ATP11C, ATP13A1, ATP13A2, ATP13A3, ATP1A1, ATP1A3, ATP1B2, ATP1B3, ATP2A1, ATP2A2, ATP2B1, ATP2C2, ATP5F1A, ATP5F1B, ATP5F1C, ATP5F1D, ATP5F1E, ATP5IF1, ATP5MC2,
ATP5MC3, ATP5ME, ATP5MF, ATP5MJ, ATP5PB, ATP5PD, ATP5PF, ATP5PO, ATP6AP1, ATP6AP2, ATP6V0A1, ATP6V0A2, ATP6V0B, ATP6V0C, ATP6V0D1, ATP6V0E1, ATP6V1A, ATP6V1B1, ATP6V1B2, ATP6V1C1, ATP6V1D, ATP6V1E1, ATP6V1F, ATP6V1G1, ATP6V1G2,
ATP6V1H, ATP8A1, ATP8B1, ATP8B2, ATP9B, ATPAF1, ATPAF2, ATR, ATRAID, ATRIP, ATRN, ATRNL1, ATXN1, ATXN10, ATXN1L, ATXN2, ATXN2L, ATXN3, ATXN7, ATXN7L1, ATXN7L2, ATXN7L3, ATXN7L3B, AUH, AUP1,
AURKA, AURKAIP1, AVEN, AVL9, AVPI1, AXIN1, AXL, AZI2, AZIN1, AZIN2, B2M, B3GALNT2, B3GALT4, B3GALT6, B3GAT3, B3GLCT, B3GNT1, B3GNT2, B3GNT3, B3GNT5, B3GNT6, B3GNT7, B3GNT8, B3GNT9, B4GALNT1,
B4GALNT3, B4GALT1, B4GALT3, B4GALT4, B4GALT5, B4GALT6, B4GALT7, B9D1, BABAM1, BABAM2, BACC1, BACH1, BAD, BAG1, BAG2, BAG3, BAG4, BAG5, BAHCC1, BAHD1, BAIAP2, BAIAP3, BAK1, BAMBI, BANF1,
BANP, BAP1, BARD1, BASP1, BATF, BATF3, BAX, BAZ1A, BAZ1B, BAZ2A, BAZ2B, BBC3, BBIP1, BBLN, BBOF1, BBS1, BBS10, BBS12, BBS2, BBS4, BBS7, BBX, BCAM, BCAN, BCAP29,
BCAP31, BCAR1, BCAR3, BCAS2, BCAS3, BCAT2, BCCIP, BCDIN3D, BCKDK, BCL10, BCL11A, BCL11B, BCL2, BCL2L1, BCL2L11, BCL2L12, BCL2L13, BCL2L2, BCL3, BCL6, BCL7A, BCL7B, BCL7C, BCL9, BCLAF1,
BCOR, BCR, BCS1L, BDP1, BECN1, BEND3, BEND4, BET1L, BFAR, BHLHE22, BHLHE40, BHLHE41, BICD1, BICD2, BICDL1, BID, BIK, BIN1, BIN2, BIN3, BIRC3, BIRC5, BIRC6, BIVM, BKGD,
BLCAP, BLMH, BLNK, BLOC1S1, BLOC1S2, BLOC1S3, BLOC1S4, BLOC1S5, BLOC1S6, BLVRA, BLVRB, BMAL1, BMF, BMI1, BMP2, BMP2K, BMPR1A, BMPR2, BMS1, BNC1, BNIP1, BNIP2, BNIP3, BNIP3L, BOD1,
BOK, BOLA1, BOLA2, BOLA3, BOP1, BORA, BORCS6, BPGM, BPHL, BPNT1, BPTF, BRAF, BRAP, BRAT1, BRCA1, BRCC3, BRD1, BRD2, BRD3, BRD4, BRD7, BRD8, BRD9, BRF1, BRI3BP,
BRIP1, BRIX1, BRME1, BRMS1L, BRPF1, BRPF3, BRSK2, BRWD1, BSCL2, BSG, BST2, BSX, BTAF1, BTBD1, BTBD10, BTBD16, BTBD17, BTBD19, BTBD2, BTBD6, BTBD7, BTBD8, BTBD9, BTC, BTF3,
BTF3L4, BTG1, BTG2, BTG3, BTRC, BUB1, BUB1B, BUB3, BUD13, BUD31, BYSL, BZW1, BZW2, C10orf105, C10orf71, C10orf88, C11orf24, C11orf58, C11orf68, C11orf71, C11orf86, C11orf96, C12orf43, C12orf57, C14orf119,
C15orf40, C15orf61, C15orf62, C16orf46, C16orf54, C16orf86, C17orf107, C17orf58, C17orf75, C18ORF21, C18orf32, C18orf54, C19orf12, C19orf25, C19orf38, C19orf44, C19orf47, C19orf53, C19orf67, C19orf81, C1D, C1orf159, C1orf174, C1orf198, C1orf21,
C1orf216, C1orf35, C1orf50, C1orf52, C1orf54, C1orf74, C1QA, C1QB, C1QC, C1QL1, C1QL4, C1QTNF5, C1RL, C20orf173, C21orf91, C2CD2, C2CD2L, C2CD3, C2CD5, C2orf42, C2orf72, C2orf76, C3, C3orf38, C4orf33,
C4orf46, C5AR1, C5AR2, C5orf15, C5orf22, C5orf24, C5orf34, C5orf52, C5orf63, C6orf118, C6orf120, C6orf136, C6orf141, C6orf47, C6orf62, C6orf89, C7orf25, C8G, C8orf33, C8orf58, C8orf82, C9orf40, C9orf43, C9orf50, C9orf72,
CA12, CA13, CA14, CA2, CA9, CAAP1, CAB39, CAB39L, CABIN1, CABLES1, CABP1, CABP2, CABP7, CABYR, CACFD1, CACNA1A, CACNA1B, CACNA1G, CACNA1I, CACNA1S, CACNB1, CACNB2, CACNB3, CACNG1, CACTIN,
CACUL1, CACYBP, CAD, CADM1, CADM3, CAGE1, CALCB, CALCOCO1, CALCRL, CALD1, CALHM1, CALHM2, CALM1, CALM2, CALM3, CALR, CALR3, CALU, CAMK1, CAMK1D, CAMK2B, CAMK2D, CAMK2G, CAMK2N1, CAMK2N2,
CAMKK2, CAMLG, CAMP, CAMSAP1, CAMSAP2, CAMTA1, CAMTA2, CAND1, CAND2, CANT1, CANX, CAP1, CAPG, CAPN1, CAPN2, CAPN5, CAPN7, CAPNS1, CAPRIN1, CAPRIN2, CAPZA1, CAPZA2, CAPZB, CARD10, CARD19,
CARD9, CARF, CARHSP1, CARM1, CARNMT1, CARS1, CARS2, CASC3, CASD1, CASK, CASKIN1, CASKIN2, CASP2, CASP3, CASP6, CASP7, CASP8, CASP8AP2, CASP9, CAST, CASZ1, CAT, CATSPER2, CATSPERD, CAV1,
CAV2, CBFA2T3, CBFB, CBL, CBLB, CBLL1, CBLN1, CBLN3, CBR1, CBS, CBX1, CBX2, CBX3, CBX4, CBX5, CBX6, CBX7, CBY1, CC2D1A, CC2D1B, CCAR1, CCAR2, CCBE1, CCDC106, CCDC107,
CCDC117, CCDC12, CCDC122, CCDC124, CCDC127, CCDC13, CCDC134, CCDC137, CCDC14, CCDC142, CCDC146, CCDC148, CCDC15, CCDC166, CCDC17, CCDC171, CCDC174, CCDC177, CCDC18, CCDC182, CCDC184, CCDC25, CCDC28A, CCDC28B, CCDC32,
CCDC34, CCDC39, CCDC40, CCDC43, CCDC50, CCDC51, CCDC57, CCDC59, CCDC6, CCDC61, CCDC62, CCDC63, CCDC66, CCDC69, CCDC71, CCDC71L, CCDC74A, CCDC77, CCDC85B, CCDC85C, CCDC86, CCDC87, CCDC88A, CCDC88B, CCDC88C,
CCDC9, CCDC90B, CCDC91, CCDC92, CCDC93, CCDC97, CCDC9B, CCER2, CCHCR1, CCIN, CCK, CCKBR, CCL2, CCL25, CCL3, CCL7, CCM2, CCNA2, CCNB1, CCNC, CCND1, CCND2, CCND3, CCNDBP1, CCNE1,
CCNE2, CCNF, CCNG1, CCNG2, CCNH, CCNI, CCNJ, CCNK, CCNL1, CCNL2, CCNO, CCNT1, CCNT2, CCNY, CCNYL1, CCP110, CCPG1, CCR10, CCRL2, CCS, CCSAP, CCSER2, CCT2, CCT3, CCT4,
CCT5, CCT6A, CCT6B, CCT7, CCT8, CCZ1, CD14, CD151, CD164, CD164L2, CD248, CD274, CD28, CD2AP, CD2BP2, CD300A, CD300C, CD300E, CD300LB, CD300LF, CD302, CD320, CD33, CD37, CD40,
CD44, CD47, CD48, CD52, CD63, CD70, CD72, CD74, CD81, CD82, CD83, CD9, CD93, CDADC1, CDAN1, CDC123, CDC14A, CDC14B, CDC20, CDC23, CDC25A, CDC25B, CDC25C, CDC26, CDC27,
CDC34, CDC37, CDC37L1, CDC40, CDC42, CDC42BPA, CDC42BPB, CDC42EP2, CDC42EP3, CDC42EP4, CDC42EP5, CDC42SE1, CDC42SE2, CDC45, CDC5L, CDC6, CDC7, CDC73, CDCA2, CDCA3, CDCA4, CDCA5, CDCA7, CDCA7L, CDCA8,
CDH1, CDH15, CDH22, CDH23, CDH24, CDH3, CDIN1, CDIP1, CDIPT, CDK1, CDK10, CDK12, CDK13, CDK14, CDK16, CDK17, CDK18, CDK19, CDK2, CDK20, CDK2AP1, CDK2AP2, CDK4, CDK5, CDK5R1,
CDK5RAP1, CDK5RAP2, CDK5RAP3, CDK7, CDK8, CDK9, CDKAL1, CDKL2, CDKL3, CDKL5, CDKN1B, CDKN2A, CDKN2AIP, CDKN2C, CDNF, CDPF1, CDR2, CDS2, CDT1, CDV3, CDYL2, CEACAM19, CEBPA, CEBPB, CEBPD,
CEBPE, CEBPG, CEBPZ, CECR2, CELA1, CELF1, CELF3, CELF4, CELSR3, CENATAC, CENPA, CENPB, CENPE, CENPF, CENPH, CENPK, CENPL, CENPM, CENPN, CENPO, CENPQ, CENPS, CENPT, CENPU, CENPV,
CENPW, CEP104, CEP120, CEP131, CEP15, CEP162, CEP164, CEP170B, CEP19, CEP192, CEP250, CEP290, CEP295, CEP350, CEP41, CEP44, CEP55, CEP57, CEP57L1, CEP63, CEP68, CEP70, CEP72, CEP76, CEP78,
CEP83, CEP85, CEP85L, CEP89, CEP95, CEP97, CEPT1, CERCAM, CERK, CERKL, CERS2, CERS4, CERS5, CERS6, CERT1, CETN3, CFAP100, CFAP119, CFAP210, CFAP298, CFAP36, CFAP410, CFAP418, CFAP52, CFAP57,
CFAP68, CFAP73, CFAP96, CFB, CFD, CFDP1, CFL1, CFLAR, CFP, CGGBP1, CGN, CGNL1, CGRRF1, CHAD, CHADL, CHAF1A, CHAF1B, CHAMP1, CHCHD1, CHCHD10, CHCHD2, CHCHD3, CHCHD4, CHCHD5, CHCHD6,
CHCHD7, CHD1, CHD1L, CHD2, CHD4, CHD6, CHD7, CHD9, CHDH, CHEK1, CHEK2, CHERP, CHFR, CHGA, CHIC2, CHID1, CHKA, CHLSN, CHMP1A, CHMP1B, CHMP2A, CHMP2B, CHMP3, CHMP4B, CHMP5,
CHMP6, CHN2, CHORDC1, CHP1, CHPF, CHPF2, CHPT1, CHRAC1, CHRM1, CHRM4, CHRNB1, CHRNB2, CHRNG, CHST10, CHST11, CHST12, CHST14, CHST3, CHST8, CHTF18, CHTF8, CHTOP, CHUK, CHURC1, CIAO1,
CIAPIN1, CIART, CIB1, CIB2, CIC, CINP, CIPC, CIRBP, CIRSR, CISD1, CISD2, CIT, CITED2, CITED4, CIZ1, CKAP2, CKAP2L, CKAP4, CKB, CKLF, CKM, CKS1B, CKS2, CLASP1, CLASP2,
CLASRP, CLCC1, CLCF1, CLCN2, CLCN3, CLCN4, CLCN6, CLCN7, CLCNKB, CLDN12, CLDN3, CLDN4, CLDN6, CLEC10A, CLEC11A, CLEC16A, CLEC2L, CLHC1, CLIC1, CLIC3, CLIC4, CLIC5, CLIP1, CLIP2, CLIP3,
CLK1, CLK2, CLK3, CLK4, CLMB, CLMP, CLN3, CLN5, CLN6, CLN8, CLNS1A, CLOCK, CLP1, CLPP, CLPTM1, CLPTM1L, CLPX, CLSPN, CLSTN3, CLTA, CLTB, CLTC, CLU, CLUH, CLYBL,
CMC1, CMC2, CMIP, CMKLR1, CMPK1, CMPK2, CMSS1, CMTM3, CMTM4, CMTM6, CMTM7, CMTM8, CMTR1, CMTR2, CMYA5, CNBD2, CNBP, CNDP2, CNEP1R1, CNGA3, CNIH1, CNIH2, CNIH3, CNIH4, CNKSR3,
CNN2, CNN3, CNNM2, CNNM3, CNNM4, CNOT1, CNOT11, CNOT2, CNOT3, CNOT4, CNOT6, CNOT6L, CNOT8, CNP, CNPPD1, CNPY2, CNPY3, CNPY4, CNR2, CNRIP1, CNST, CNTD1, CNTNAP1, CNTROB, COA3,
COA4, COA5, COA6, COA7, COA8, COASY, COG1, COG2, COG3, COG4, COG5, COG6, COG8, COIL, COL11A2, COL14A1, COL16A1, COL18A1, COL1A1, COL20A1, COL24A1, COL25A1, COL5A1, COL6A2, COL9A3,
COLEC12, COLGALT1, COMMD10, COMMD2, COMMD3, COMMD4, COMMD5, COMMD6, COMMD7, COMMD8, COMT, COMTD1, COPA, COPE, COPG1, COPG2, COPRS, COPS2, COPS3, COPS4, COPS5, COPS6, COPS7A, COPS7B, COPS8,
COQ10A, COQ10B, COQ2, COQ3, COQ5, COQ8A, COQ8B, COQ9, CORO1A, CORO1B, CORO1C, CORO2A, CORO6, CORO7, CORT, COTL1, COX10, COX11, COX15, COX16, COX17, COX18, COX19, COX20, COX4I1,
COX5A, COX5B, COX6A1, COX6B2, COX6C, COX7A1, COX7A2, COX8A, CPD, CPEB1, CPEB2, CPEB3, CPEB4, CPED1, CPLANE1, CPM, CPNE1, CPNE2, CPNE3, CPNE7, CPOX, CPPED1, CPQ, CPSF2, CPSF3,
CPSF4, CPSF6, CPSF7, CPT1A, CPT1B, CPT2, CPTP, CPXM1, CRABP1, CRABP2, CRACR2B, CRADD, CRAMP1, CRAT, CRB3, CRBN, CRCP, CREB1, CREB3, CREB3L1, CREBBP, CREBL2, CREBRF, CREBZF, CREG1,
CREG2, CRELD1, CRELD2, CRH, CRHR1, CRIM1, CRIP1, CRIPT, CRK, CRKL, CRLF1, CRLF3, CRLS1, CRNKL1, CROCC, CROT, CRTAP, CRTC1, CRTC2, CRTC3, CRY1, CRY2, CRYBB1, CRYBG1, CRYBG2,
CRYL1, CRYZ, CRYZL1, CS, CSAD, CSDC2, CSDE1, CSE1L, CSF1, CSF1R, CSF2, CSF2RA, CSF2RB, CSF3, CSF3R, CSGALNACT1, CSGALNACT2, CSK, CSNK1A1, CSNK1D, CSNK1E, CSNK1G1, CSNK1G2, CSNK1G3, CSNK2A1,
CSNK2A2, CSNK2B, CSPP1, CSRNP1, CSRNP2, CSRP1, CSRP2, CST3, CSTB, CSTF1, CSTF2, CSTF2T, CSTF3, CTBP1, CTBP2, CTBS, CTC1, CTCF, CTDNEP1, CTDP1, CTDSP1, CTDSP2, CTDSPL, CTDSPL2, CTH,
CTNNA1, CTNNA3, CTNNB1, CTNNBL1, CTNS, CTPS1, CTPS2, CTR9, CTSA, CTSB, CTSC, CTSD, CTSF, CTSH, CTSL, CTSZ, CTTNBP2NL, CTU1, CTU2, CTXN1, CUEDC1, CUEDC2, CUL1, CUL3, CUL4A,
CUL5, CUL7, CUL9, CUTA, CUTC, CUX1, CWC15, CWC25, CWC27, CX3CL1, CX3CR1, CXCL10, CXCL12, CXCL14, CXCL16, CXCR4, CXXC1, CXXC5, CYB561, CYB561A3, CYB561D1, CYB561D2, CYB5A, CYB5B, CYB5D1,
CYB5R1, CYB5R3, CYB5R4, CYBA, CYBC1, CYBRD1, CYC1, CYCS, CYFIP1, CYFIP2, CYGB, CYLD, CYP1B1, CYP20A1, CYP26A1, CYP27A1, CYP2S1, CYP2W1, CYP46A1, CYP4F3, CYP4V2, CYP51A1, CYREN, CYS1, CYSTM1,
CYTH1, CYTH2, CYTH3, CYTH4, CZIB, D2HGDH, DAAM1, DACH1, DACT3, DAD1, DAG1, DAGLB, DALRD3, DANCR, DAND5, DAP, DAP3, DAPK1, DAPK2, DAPK3, DAPP1, DARS1, DARS2, DAXX, DAZAP1,
DAZAP2, DAZL, DBF4, DBI, DBN1, DBNDD1, DBNDD2, DBNL, DBP, DBR1, DBT, DCAF11, DCAF12, DCAF13, DCAF17, DCAF4, DCAF5, DCAF6, DCAF7, DCAF8, DCBLD1, DCBLD2, DCLRE1A, DCLRE1B, DCLRE1C,
DCP1A, DCP1B, DCP2, DCPH1, DCPS, DCSTAMP, DCTN1, DCTN2, DCTN3, DCTN4, DCTN5, DCTN6, DCTPP1, DCUN1D1, DCUN1D2, DCUN1D3, DCUN1D5, DCXR, DDAH2, DDB1, DDB2, DDHD1, DDHD2, DDI2, DDIAS,
DDIT3, DDIT4, DDN, DDOST, DDRGK1, DDT, DDX1, DDX10, DDX11, DDX17, DDX18, DDX19A, DDX21, DDX23, DDX24, DDX27, DDX28, DDX31, DDX39A, DDX39B, DDX3X, DDX41, DDX46, DDX47, DDX49,
DDX5, DDX50, DDX51, DDX52, DDX55, DDX56, DDX59, DDX6, DDX60, DEAF1, DECR1, DECR2, DEDD, DEDD2, DEF6, DEF8, DEGS1, DEGS2, DEK, DENND1A, DENND1B, DENND1C, DENND2A, DENND2D, DENND3,
DENND4A, DENND4B, DENND4C, DENND5A, DENND6A, DENND6B, DENR, DEPDC5, DEPDC7, DEPTOR, DERA, DGLUCY, DIPK2A, DMAC2, DMAC2L, DNAAF19, DNAAF9, DNAI7, DORIP1, DRC2, EMSY, EPOP, ERG28, FAAP100, FAAP20,
FAAP24, FAM174C, FAM241A, FIMP1, FIRRM, FMC1, FNDC10, FNDC11, FSAF1, GET3, GON7, GPAT3, GPAT4, GRK2, HAPSTR1, HDHD5, HPF1, HROB, IFTAP, IL40, ILRUN, INTS11, INTS13, INTS15, INTS6L,
KAT14, KICS2, KNL1, KYAT1, KYAT3, LRMDA, LTAP1, MACIR, MAIP1, MAPDA, MCUB, METTL26, MIA2, MICOS13, MISO1, MIX23, MOSMO, MPIG6B, MRNIP, MTNAP1, MTRES1, MTRFR, MYG1, NAXD, NAXE,
NCBP3, NDUFAF8, NKAPD1, NOCT, NOPCHAP1, ODR4, PAXX, PGCKA1, PGGHG, PHAF1, PIERCE1, PIERCE2, POLR1G, PRMT2IP, PRXL2C, QTGAL, RAB5IF, REX1BD, RIGI, RIMOC1, RIOX1, RMC1, RMP64, RUSF1, SAMTOR,
SELENOH, SGF29, SHFL, SLF1, SPACA9, SPINDOC, SPOUT1, SPRING1, STUM, SVBP, TEKTIP1, TEX44, TIMM29, TLE5, TMEM250, TMEM266, TMEM267, TMEM268, TMEM273, TRAPPC14, TRIR, TRMO, TSLIG2, TSPOAP1, TWNK,
UQCC4, UQCC6, UTP4, VMA22, VPS35L, VSIR, VXN, WASHC3, WDCP, XTBD1, YJU2, YJU2B, ZFTA, ZFTRAF1, ZSWIM9

Set: POLR2A_bone marrow macrophage_mm9_1
